Disease: amyotrophic lateral sclerosis type 1
Species: Danio rerio
Database: Alliance of Genome Resources disease annotations
Description: An amyotrophic lateral sclerosis that has material basis in mutation in the SOD1 gene on chromosome 21. The most common type of familial ALS.
Identifier: DOID:0060193
Synonyms: ALS1; amyotrophic lateral sclerosis 1; FALS
Parent terms: is a autosomal dominant disease; is a autosomal recessive disease; is a amyotrophic lateral sclerosis
Evidence codes: IEA electronic annotation

Associated genes (10):
- vegfab (vascular endothelial growth factor Ab): implicated via orthology, IEA based on Vegfa (Mmu)
- sod2 (superoxide dismutase 2, mitochondrial): implicated via orthology, IEA based on Sod2 (Mmu)
- vps54 (VPS54 subunit of GARP complex): implicated via orthology, IEA based on Vps54 (Mmu)
- vegfaa (vascular endothelial growth factor Aa): implicated via orthology, IEA based on Vegfa (Mmu)
- dctn1a (dynactin subunit 1a): implicated via orthology, IEA based on DCTN1 (Hsa)
- sncgb (synuclein, gamma b (breast cancer-specific protein 1)): implicated via orthology, IEA based on Sncg (Mmu)
- dctn1b (dynactin subunit 1b): implicated via orthology, IEA based on DCTN1 (Hsa)
- sod1 (superoxide dismutase 1, soluble): implicated via orthology, IEA based on SOD1 (Hsa), Sod1 (Dme), Sod1 (Mmu)
- sncga (synuclein, gamma a): implicated via orthology, IEA based on Sncg (Mmu)
- prph (peripherin): implicated via orthology, IEA based on PRPH (Hsa)
